Structure: integument (part 1 of 2)
Species: Danio rerio
Database: Alliance of Genome Resources curated wild-type expression
Description: The outer protective barrier that separates the animal from its aquatic environment.
Identifier: ZFA:0000368
Synonyms: skin
Parent terms: is a surface structure
Child terms with annotated genes: epidermis (427); barbel (37); dermis (78); hypodermis (17); melanophore stripe (4); integument ionocyte (25); NaK ionocyte (11); vH ionocyte (12); NCC ionocyte (3); breeding tubercle (6); melanocyte (34); mucus secreting cell (85); xanthophore (26); iridophore (14)
Aspect: zebrafish anatomy
Further genes annotated only to more specific terms: 541

Genes expressed here (718):
- adgre17: (Adult, RT-PCR) PMID:25715737
- rnu6ataca: (Adult, RNA in situ) PMID:18022366; (Pharyngula:Prim-5, RNA in situ) PMID:18022366
- irf1a: (Adult, RT-PCR) PMID:28373105; (Adult, RT-PCR) PMID:25535281
- cldnk: (Adult, RT-PCR) PMID:23726886
- pvalb8: (Pharyngula:Prim-5, RNA in situ) PMID:19757382
- atp6ap1b: (Pharyngula:Prim-5, RNA in situ) PMID:18836173; (Adult, RT-PCR) PMID:23375000
- dnmt3ba: (Adult, RT-PCR) PMID:22450363
- smad3a: (Segmentation:14-19 somites, RNA in situ) PMID:21159776
- col12a1a: (Pharyngula:Prim-5, RNA in situ) PMID:18983916; (Hatching:Long-pec, RNA in situ) PMID:18983916
- b2m: (Adult, RT-PCR) PMID:17492136
- hephl1a: (Segmentation:20-25 somites, RNA in situ) PMID:31431477
- adamts5 (ADAM metallopeptidase with thrombospondin type 1 motif, 5 (aggrecanase-2)): (Adult, RT-PCR) PMID:25879701
- cldn8.1: (Adult, RT-PCR) PMID:23726886; (Adult, RT-PCR) PMID:20553723
- fabp7a: (Adult, RT-PCR) PMID:24299108
- fgfr1a: (Juvenile:Days 30-44, RT-PCR) PMID:19733072
- col14a1a: (Pharyngula:Prim-5, RNA in situ) PMID:23325806
- st3gal1l: (Adult, RT-PCR) PMID:25534026
- adra2db: (Adult, RT-PCR) PMID:16000146
- wwtr1: (Gastrula:Bud, immunohistochemistry) PMID:35635436; (Segmentation:14-19 somites, immunohistochemistry) PMID:35635436
- npr2 (natriuretic peptide receptor 2): (Adult, RT-PCR) PMID:30018004
- opn1mw3: (Adult, expression assay) PMID:26450929
- hprt1: (Adult, RT-PCR) PMID:17492136
- fabp10b: (Adult, RT-PCR) PMID:19843178; (Adult, RT-PCR) PMID:24299108
- neu1: (Adult, RT-PCR) PMID:30405127
- adgrg10: (Adult, RT-PCR) PMID:25715737
- oxtra: (Adult, RT-PCR) PMID:21104292
- foxp3a: (Adult, RT-PCR) PMID:33309050; (Adult, RT-PCR) PMID:19961539
- adgre13: (Adult, RT-PCR) PMID:25715737
- six6a: (Adult, RT-PCR) PMID:30765521
- grnb: (Adult, RT-PCR) PMID:16277664
- ghsrb: (Adult, RT-PCR) PMID:24928276; (Adult, RT-PCR) PMID:20138234
- cfp: (Adult, RT-PCR) PMID:23416932
- mchr2b: (Hatching:Long-pec, RNA in situ) PMID:19827161
- adgre5b.2: (Adult, RT-PCR) PMID:25715737
- ca6: (Adult, immunohistochemistry) PMID:29230365; (Adult, RT-PCR) PMID:29230365
- lpar1: (Adult, RT-PCR) PMID:18606866
- kitlgb (kit ligand b): (Larval:Day 4, RNA in situ) PMID:17257055
- cldne: (Adult, RT-PCR) PMID:20553723; (Pharyngula:Prim-5, RNA in situ) PMID:20014098
- alx4b: (Adult, RNA-seq) PMID:41639367
- cfl1: (Adult, RT-PCR) PMID:34601007
- adgre14: (Adult, RT-PCR) PMID:25715737
- casp6a: (Pharyngula:Prim-5, RNA in situ) PMID:29791492
- cry2: (Adult, RT-PCR) PMID:27614751
- ifnphi3: (Adult, RT-PCR) PMID:32285982
- tmprss4b: (Adult, RT-PCR) PMID:21657981
- st3gal8: (Adult, RT-PCR) PMID:25534026
- tlr8b: (Adult, RT-PCR) PMID:14687933
- trpa1b: (Adult, RT-PCR) PMID:39587668
- clrn2: (Adult, RT-PCR) PMID:33496845
- st6galnac: (Adult, RT-PCR) PMID:30405127
- cabin1 (calcineurin binding protein 1): (Larval:Protruding-mouth, RNA in situ) PMID:20652955
- atp2b1a: (Adult, RT-PCR) PMID:17915033
- pcsk9: (Adult, RT-PCR) PMID:24178295
- mef2d: (Larval:Protruding-mouth, RNA in situ) PMID:20652955; (Hatching:Long-pec, RNA in situ) PMID:20652955
- panx3: (Adult, RT-PCR) PMID:22922822
- slc2a1a (solute carrier family 2 member 1a): (Adult, RT-PCR) PMID:19458281
- ly86 (lymphocyte antigen 86): (Adult, RT-PCR) PMID:25681741; (Adult, RT-PCR) PMID:27402697
- mstna: (Adult, RT-PCR) PMID:17289047
- caspb: (Adult, RT-PCR) PMID:30150286; (Hatching:Long-pec, RNA in situ) PMID:29791492; 2 more
- cldnb: (Adult, RT-PCR) PMID:20553723; (Adult, RT-PCR) PMID:23726886; 1 more
- s100t: (Adult, RT-PCR) PMID:18275604
- cldn11b: (Adult, RT-PCR) PMID:20553723
- ghrl: (Adult, RT-PCR) PMID:20138234; (Adult, RT-PCR) PMID:19027742
- mbnl1: (Adult, RT-PCR) PMID:18606240
- rrh: (Adult, expression assay) PMID:26450929
- tbx20: (Hatching:Long-pec, RNA in situ) PMID:31828546
- nucb2a: (Adult, RT-PCR) PMID:25260251
- gcm2: (Adult, RT-PCR) PMID:15581882; (Larval:Day 5, RNA in situ) PMID:21858216
- dlc: (Segmentation:5-9 somites, RNA in situ) PMID:19268451
- trpn1: (Adult, RT-PCR) PMID:23943873
- pde9ac: (Adult, RT-PCR) PMID:32826058
- cacnb2a: (Adult, RT-PCR) PMID:18419826
- asip2b (agouti signaling protein, nonagouti homolog (mouse) 2b): (Adult, RT-PCR) PMID:20980662
- tars2 (threonyl-tRNA synthetase 2, mitochondrial): (Adult, RT-PCR) PMID:37454282
- tlr18: (Adult, RT-PCR) PMID:14687933
- pglyrp5: (Adult, immunohistochemistry) PMID:17892854
- dnmt3bb.3: (Adult, RT-PCR) PMID:22450363
- tcnbb: (Hatching:Long-pec, RNA in situ) PMID:31431477; (Larval:Protruding-mouth, RNA in situ) PMID:31431477
- slc2a1b: (Adult, RT-PCR) PMID:19458281; (Larval:Day 5, RNA in situ) PMID:19458281
- ppp3cb: (Larval:Protruding-mouth, RNA in situ) PMID:20652955; (Pharyngula:Prim-5, RNA in situ) PMID:20652955; 1 more
- adamts17: (Adult, RT-PCR) PMID:25879701
- etv7 (ETS variant transcription factor 7): (Adult, RT-PCR) PMID:24357328
- adgrf3b (adhesion G protein-coupled receptor F3b): (Adult, RT-PCR) PMID:25715737
- pcsk5b: (Adult, RT-PCR) PMID:24178295
- vwa2: (Larval:Day 5, immunohistochemistry) PMID:19861176; (Pharyngula:Prim-5, immunohistochemistry) PMID:19861176; 1 more
- col15a1a: (Hatching:Long-pec, immunohistochemistry) PMID:18281032
- celsr1a: (Adult, RT-PCR) PMID:25715737
- fer1l6: (Adult, RT-PCR) PMID:30516436
- trpm3: (Adult, RT-PCR) PMID:23943873
- ago3a: (Adult, RT-PCR) PMID:21556854
- st3gal1: (Adult, RT-PCR) PMID:30405127; (Adult, RT-PCR) PMID:25534026
- adgrd1: (Adult, RT-PCR) PMID:25715737
- stc1l: (Adult, RT-PCR) PMID:19073903
- nlrp1: (Adult, RT-PCR) PMID:30150286
- opn1mw4: (Adult, expression assay) PMID:26450929
- parapinopsinb: (Adult, expression assay) PMID:26450929
- calca: (Adult, RT-PCR) PMID:21542008
- trpv6: (Pharyngula:Prim-5, RNA in situ) PMID:15947067; (Larval:Protruding-mouth, RNA in situ) PMID:23029160; 8 more
- mtch2 (mitochondrial carrier homolog 2): (Adult, RT-PCR) PMID:27468124
- neu3.2: (Adult, RT-PCR) PMID:30405127
- actn1: (Pharyngula:Prim-25, RNA in situ) PMID:19842183
- st6galnac1.1: (Adult, RT-PCR) PMID:30405127
- grhl1: (Larval:Protruding-mouth, RNA in situ) PMID:19757382; (Pharyngula:Prim-5, RNA in situ) PMID:19757382; 5 more
- ptgs2a: (Adult, RT-PCR) PMID:36334699
- tmtops2a: (Adult, expression assay) PMID:26450929
- adamts16 (ADAM metallopeptidase with thrombospondin type 1 motif, 16): (Adult, RT-PCR) PMID:25879701
- caiap: (Adult, RT-PCR) PMID:29123523
- vipr2: (Adult, RT-PCR) PMID:18757498
- cmpk2: (Adult, RT-PCR) PMID:31125665
- socs1a: (Adult, RT-PCR) PMID:24183820; (Adult, RT-PCR) PMID:21421851
- rho: (Adult, expression assay) PMID:26450929
- pkz (protein kinase containing Z-DNA binding domains): (Adult, RT-PCR) PMID:18312693; (Adult, RT-PCR) PMID:15659550
- eef1a1l1: (Adult, RT-PCR) PMID:17492136; (Adult, RT-PCR) PMID:21281742
- c3a.2: (Adult, RT-PCR) PMID:36334699
- rbp7a: (Adult, RT-PCR) PMID:20398800
- pcsk2: (Adult, RT-PCR) PMID:24178295
- brinp3b (BMP/retinoic acid inducible neural specific 3b): (Adult, RT-PCR) PMID:25981450
- dpt (dermatopontin): (Larval:Days 21-29, RNA in situ) PMID:23266816; (Adult, RT-PCR) PMID:23266816; 1 more
- cacnb4a: (Adult, RT-PCR) PMID:18682574
- vdra: (Adult, RT-PCR) PMID:23029160
- tspan36: (Adult, RT-PCR) PMID:24734316
- pcsk5a: (Adult, RT-PCR) PMID:24178295
- ucp3: (Adult, RT-PCR) PMID:21464954
- valopa: (Adult, expression assay) PMID:26450929
- adgrg7.2: (Adult, RT-PCR) PMID:25715737
- rhcgb: (Larval:Day 5, immunohistochemistry) PMID:18815227
- camk2n2a: (Adult, RT-PCR) PMID:20925123
- smim20: (Adult, RT-PCR) PMID:32208925
- ace: (Adult, RT-PCR) PMID:38891786
- fat1a: (Adult, RT-PCR) PMID:15749076
- cldni: (Adult, RT-PCR) PMID:23726886; (Adult, RT-PCR) PMID:20553723
- m17: (Adult, RT-PCR) PMID:17307004
- ncoa2: (Adult, RT-PCR) PMID:18248177
- slc22a21: (Adult, RT-PCR) PMID:25746775
- cdkn1a: (Larval:Day 4, RT-PCR) PMID:32554492; (Adult, RT-PCR) PMID:32554492
- mlpha: (Adult, RNA-seq) PMID:41639367
- sod3b: (Adult, RT-PCR) PMID:33476796
- bambia: (Juvenile:Days 30-44, RT-PCR) PMID:35372349
- mbnl2: (Adult, RT-PCR) PMID:18606240
- lygl2: (Adult, RT-PCR) PMID:36551460
- pcsk7: (Adult, RT-PCR) PMID:24178295
- cxcl18a.1: (Adult, RT-PCR) PMID:18778789
- mbtps1: (Adult, RT-PCR) PMID:24178295
- ism1: (Adult, RT-PCR) PMID:34302859
- tbp: (Adult, RT-PCR) PMID:17492136
- hsd17b2: (Adult, RT-PCR) PMID:17085046
- slc2a10: (Adult, RT-PCR) PMID:19458281
- exorh: (Adult, expression assay) PMID:26450929
- znf365 (zinc finger protein 365): (Adult, RT-PCR) PMID:29042450
- mef2ca: (Larval:Protruding-mouth, RNA in situ) PMID:20652955
- opn4xb (opsin 4xb): (Adult, expression assay) PMID:26450929
- c1qa: (Adult, RT-PCR) PMID:20615881
- il2rga: (Adult, RT-PCR) PMID:26590317
- slc39a1: (Adult, RT-PCR) PMID:15683366
- fabp4a: (Adult, RT-PCR) PMID:17480210; (Adult, RT-PCR) PMID:22520026
- ocrl: (Adult, western) PMID:22210625; (Adult, RT-PCR) PMID:22210625
- st3gal3a: (Adult, RT-PCR) PMID:30405127
- rln3a: (Adult, RT-PCR) PMID:19780785
- kcnj13: (Adult, RT-PCR) PMID:17553638
- ceacam1: (Hatching:Long-pec, RNA in situ) PMID:34252160; (Larval:Protruding-mouth, RNA in situ) PMID:34252160; 2 more
- f11r.2: (Segmentation:20-25 somites, RNA in situ) PMID:22815827
- oxt: (Adult, RT-PCR) PMID:21104292
- st3gal7: (Adult, RT-PCR) PMID:30405127; (Adult, RT-PCR) PMID:25534026
- adrb2a: (Adult, RT-PCR) PMID:19540320
- pkd2: (Adult, RT-PCR) PMID:23943873
- cry1a: (Adult, RT-PCR) PMID:27614751
- furinb: (Adult, RT-PCR) PMID:24178295
- atf5a (activating transcription factor 5a): (Adult, RT-PCR) PMID:35226401
- slc9a3.2: (Hatching:Long-pec, immunohistochemistry) PMID:23565095
- casr: (Adult, RT-PCR) PMID:24169558; (Adult, RT-PCR) PMID:24381181
- st3gal5: (Adult, RT-PCR) PMID:25534026; (Adult, RT-PCR) PMID:30405127
- trpm2: (Adult, RT-PCR) PMID:23943873
- opn9: (Adult, expression assay) PMID:26450929
- ago2: (Adult, RT-PCR) PMID:21556854
- cry3a: (Adult, RT-PCR) PMID:27614751
- adgrg7.1: (Adult, RT-PCR) PMID:25715737
- opn1sw1: (Adult, expression assay) PMID:26450929
- cxcl11.8: (Adult, RT-PCR) PMID:18778789
- nfkb2: (Adult, RT-PCR) PMID:36334699
- aep1 (aerolysin-like protein): (Larval:Protruding-mouth, RNA in situ) PMID:31431477; (Hatching:Long-pec, RNA in situ) PMID:31431477; 1 more
- rdh5: (Adult, RT-PCR) PMID:16938888
- cldn7a: (Adult, RT-PCR) PMID:23726886
- opn6b: (Adult, expression assay) PMID:26450929
- lye: (Segmentation:10-13 somites, RNA in situ) PMID:22415300; (Segmentation:14-19 somites, RNA in situ) PMID:22415300
- opn8b: (Adult, expression assay) PMID:26450929
- cdk1: (Adult, RT-PCR) PMID:39243300
- epb41l5: (Pharyngula:Prim-15, RNA in situ) PMID:17092952
- asip1: (Juvenile:Days 30-44, RT-PCR) PMID:25469713; (Adult, RT-PCR) PMID:25469713; 2 more
- gna14: (Juvenile:Days 30-44, RT-PCR) PMID:35372349
- ucp2 (uncoupling protein 2): (Adult, RT-PCR) PMID:21464954
- cldn3c: (Adult, RT-PCR) PMID:23726886
- eif2ak2: (Adult, RT-PCR) PMID:18312693
- cldn26: (Adult, RT-PCR) PMID:23726886
- grna: (Adult, RT-PCR) PMID:16277664
- slc2a5: (Adult, RT-PCR) PMID:19458281
- pnp4a: (Larval:Days 21-29, RT-PCR) PMID:23737760; (Larval:Days 14-20, RT-PCR) PMID:23737760; 4 more
- prkg2: (Adult, RT-PCR) PMID:30269816
- calcrl2 (calcitonin receptor-like 2): (Adult, RT-PCR) PMID:21542008
- pah: (Adult, RNA-seq) PMID:41639367
- nucb2b: (Adult, RT-PCR) PMID:25260251
- zic2a (zic family member 2 (odd-paired homolog, Drosophila), a): (Adult, RNA-seq) PMID:41639367
- rgrb: (Adult, expression assay) PMID:26450929
- ifnphi1: (Adult, RT-PCR) PMID:32285982
- sigirr: (Adult, western) PMID:27206770; (Adult, RT-PCR) PMID:27206770
- cldna: (Adult, RT-PCR) PMID:23726886
- mkrn4: (Adult, RT-PCR) PMID:21172006
- trpv4: (Adult, RT-PCR) PMID:23943873
- slc2a15a: (Hatching:Long-pec, RNA in situ) PMID:19782672; (Adult, RNA-seq) PMID:41639367
- gtpbp3 (GTP binding protein 3, mitochondrial): (Adult, RT-PCR) PMID:27184967
- adgrg11: (Adult, RT-PCR) PMID:25715737
- rln3b: (Adult, RT-PCR) PMID:19780785
- adss2l: (Adult, RNA-seq) PMID:41639367
- cldn7b: (Adult, RT-PCR) PMID:23726886
- cd2: (Adult, RT-PCR) PMID:29904386
- ghsra (growth hormone secretagogue receptor a): (Adult, RT-PCR) PMID:24928276
- apol1: (Adult, RT-PCR) PMID:27138898; (Adult, immunohistochemistry) PMID:27138898
- p4htmb: (Adult, RT-PCR) PMID:20952382
- wt1a: (Adult, RT-PCR) PMID:16292775
- cnot3a: (Adult, RT-PCR) PMID:31231471
- gapdh (glyceraldehyde-3-phosphate dehydrogenase): (Adult, RT-PCR) PMID:22073277
- pth1a: (Adult, RT-PCR) PMID:24169558
- pgrmc2: (Adult, RT-PCR) PMID:31301284
- tmtopsb: (Adult, expression assay) PMID:26450929
- csf3r: (Adult, RT-PCR) PMID:24128862
- fabp3: (Adult, RT-PCR) PMID:17480210
- tyrp1b: (Adult, RT-PCR) PMID:19659755; (Adult, RT-PCR) PMID:36430661; 1 more
- slc2a8: (Adult, RT-PCR) PMID:19458281
- aqp1a.1: (Adult, RT-PCR) PMID:20149227
- adgrg6: (Adult, RT-PCR) PMID:25715737
- rnu2: (Adult, RNA in situ) PMID:18022366; (Pharyngula:Prim-5, RNA in situ) PMID:18022366
- opn1mw1: (Adult, expression assay) PMID:26450929
- tet2: (Adult, RT-PCR) PMID:24396069
- krt8: (Adult, RT-PCR) PMID:23943873
- ca2: (Adult, RT-PCR) PMID:29738878; (Segmentation:10-13 somites, RNA in situ) PMID:18322140; 2 more
- smyd5: (Adult, RT-PCR) PMID:27377701
- ywhaqb: (Adult, RT-PCR) PMID:17492136
- adgra1b: (Adult, RT-PCR) PMID:25715737
- numbl: (Adult, RT-PCR) PMID:16701985
- ftr01: (Adult, RT-PCR) PMID:30989427
- eps15l1b (epidermal growth factor receptor pathway substrate 15 like 1b): (Larval:Day 6, RNA in situ) PMID:26161877
- adgrf7 (adhesion G protein-coupled receptor F7): (Adult, RT-PCR) PMID:25715737
- slc25a14: (Adult, RT-PCR) PMID:21464954
- adra2b: (Adult, RT-PCR) PMID:16000146
- rp2: (Adult, RT-PCR) PMID:21282572
- cgasb: (Adult, RT-PCR) PMID:32285982
- htr2cl1: (Adult, RT-PCR) PMID:22521866
- c1qc (complement C1q C chain): (Adult, RT-PCR) PMID:20615881
- atp6v1aa: (Pharyngula:Prim-5, RNA in situ) PMID:19757382
- folr (folate receptor): (Juvenile:Days 30-44, RT-PCR) PMID:38324257
- stub1: (Adult, RT-PCR) PMID:34630034
- mrap2b: (Adult, RT-PCR) PMID:20138960
- sox10: (Adult, RNA-seq) PMID:41639367
- trpa1a: (Adult, RT-PCR) PMID:23943873
- adamts9: (Adult, RNA in situ) PMID:25879701
- tnfa: (Larval:Day 4, RT-PCR) PMID:32554492; (Adult, immunohistochemistry) PMID:32554492; 3 more
- cyp3c1: (Adult, RT-PCR) PMID:16414346
- prkg1b: (Adult, RT-PCR) PMID:30269816
- npr1a: (Adult, RT-PCR) PMID:30018004
- cldn5a: (Adult, RT-PCR) PMID:23726886
- dnmt3bb.2: (Adult, RT-PCR) PMID:22450363
- mthfr: (Juvenile:Days 30-44, RT-PCR) PMID:38324257
- st6gal2a: (Adult, RT-PCR) PMID:30405127
- khdrbs1b: (Adult, RT-PCR) PMID:29354154
- gapdhs: (Adult, RT-PCR) PMID:21281742; (Adult, RT-PCR) PMID:17492136
- cd40 (CD40 molecule, TNF receptor superfamily member 5): (Adult, western) PMID:19494299
- tbx2b (T-box transcription factor 2b): (Adult, RT-PCR) PMID:34613771
- npr1b: (Adult, RT-PCR) PMID:30018004
- negaly6: (Adult, RT-PCR) PMID:25586305
- adamts2a: (Adult, RT-PCR) PMID:25879701
- irf4b (interferon regulatory factor 4b): (Adult, RT-PCR) PMID:25735871
- cmah: (Adult, RT-PCR) PMID:30405127
- defbl3: (Adult, RT-PCR) PMID:16540171
- tp63: (Adult, RT-PCR) PMID:12859970; (Adult, RT-PCR) PMID:23943873; 2 more
- adamts3: (Adult, RT-PCR) PMID:25879701
- fbn1: (Adult, RT-PCR) PMID:42025244
- nup133: (Adult, RT-PCR) PMID:30427554
- ahsa1b: (Adult, RT-PCR) PMID:35830921
- cxcl8a: (Adult, RT-PCR) PMID:19941893
- chn1: (Adult, western) PMID:16569702
- ftr36: (Adult, RT-PCR) PMID:30366094
- rbp7b: (Adult, RT-PCR) PMID:20398800
- ight: (Adult, RT-PCR) PMID:36334699
- pias4a (protein inhibitor of activated STAT, 4a): (Adult, RT-PCR) PMID:22345667
- atp6v1e1b: (Adult, RT-PCR) PMID:23375000
- ticam1 (TIR domain containing adaptor molecule 1): (Adult, RT-PCR) PMID:18390719
- tnfb: (Adult, RT-PCR) PMID:24269726; (Adult, RT-PCR) PMID:15759114
- oip5-as1: (Adult, RT-PCR) PMID:31043511
- cldnf: (Adult, RT-PCR) PMID:23726886
- npr3: (Adult, RT-PCR) PMID:30018004
- lama3: (Pharyngula:Prim-5, RNA in situ) PMID:21246659
- icn2: (Adult, RT-PCR) PMID:18275604
- atp1b1b: (Pharyngula:Prim-5, RNA in situ) PMID:19757382
- calcr: (Adult, RT-PCR) PMID:21542008
- calcrla: (Adult, RT-PCR) PMID:21542008
- rigi: (Adult, RT-PCR) PMID:25265425
- rnu12: (Adult, RNA in situ) PMID:18022366
- cacnb4b: (Adult, RT-PCR) PMID:18682574
- rbp4: (Juvenile:Days 30-44, RNA in situ) PMID:16929533
- slc2a11a: (Adult, RT-PCR) PMID:19458281
- pgrmc1: (Adult, RT-PCR) PMID:30319543
- opn1mw2: (Adult, expression assay) PMID:26450929
- canx: (Adult, RT-PCR) PMID:23873374
- dnmt3aa: (Adult, RT-PCR) PMID:22450363
- cxcr1: (Adult, RT-PCR) PMID:19941893
- ifnphi2 (interferon phi 2): (Adult, RT-PCR) PMID:32285982
- rhoab: (Adult, northern) PMID:16019189
- cxcl11.3: (Adult, RT-PCR) PMID:18778789
- dnmt3bb.1: (Adult, RT-PCR) PMID:22450363
- bmpr1bb: (Adult, RT-PCR) PMID:21775673
- manf: (Larval:Day 5, immunohistochemistry) PMID:22898306
- tp73: (Adult, RT-PCR) PMID:15541366; (Adult, RT-PCR) PMID:12859970
- tpd52l1: (Adult, RNA-seq) PMID:41639367
- tm9sf2: (Adult, RT-PCR) PMID:20820770
- nos2a: (Adult, RT-PCR) PMID:36334699; (Adult, RT-PCR) PMID:19501636
- s100s: (Adult, RT-PCR) PMID:18275604
- cd180: (Adult, RT-PCR) PMID:25681741
- opn8c (opsin 8, group member c): (Adult, expression assay) PMID:26450929
- adgrf3a: (Adult, RT-PCR) PMID:25715737
- slc19a1: (Juvenile:Days 30-44, RT-PCR) PMID:38324257
- mc2r: (Adult, RT-PCR) PMID:20138960
- atp5f1a: (Adult, RT-PCR) PMID:31518507
- gpr173: (Adult, RT-PCR) PMID:32208925
- lamb4: (Pharyngula:Prim-5, RNA in situ) PMID:21246659; (Larval:Protruding-mouth, RNA in situ) PMID:21246659; 1 more
- opn6a: (Adult, expression assay) PMID:26450929
- nkx2-5: (Hatching:Long-pec, RNA in situ) PMID:31828546
- st6galnac4: (Adult, RT-PCR) PMID:30405127
- trim25: (Adult, RT-PCR) PMID:21789205
- crabp1b: (Adult, RT-PCR) PMID:23458901; (Adult, RT-PCR) PMID:16008556
- col6a2: (Adult, RT-PCR) PMID:31882701
- rnaset2: (Adult, RT-PCR) PMID:19619322
- zbtb16a: (Adult, RT-PCR) PMID:26719025
- mstnb: (Adult, RT-PCR) PMID:17289047
- hsd20b2: (Adult, RT-PCR) PMID:22061621
- mitfa: (Adult, RT-PCR) PMID:20515319; (Adult, RT-PCR) PMID:36430661
- csf1a: (Adult, RT-PCR) PMID:23737760; (Juvenile:Days 30-44, RT-PCR) PMID:23737760; 4 more
- trpc6a: (Adult, RT-PCR) PMID:23943873
- bmp7b: (Juvenile:Days 30-44, RT-PCR) PMID:35372349
- lygl1: (Adult, RT-PCR) PMID:36551460
- aqp12 (aquaporin 12): (Adult, RT-PCR) PMID:20149227
- csf3b: (Adult, RT-PCR) PMID:24128862
- dre-mir-26b: (Adult, RT-PCR) PMID:22215807
- vim: (Larval:Day 5, immunohistochemistry) PMID:9860133
- erbb3b: (Juvenile:Days 30-44, RT-PCR) PMID:35372349
- st8sia4: (Adult, RT-PCR) PMID:30405127
- pmela: (Adult, RNA-seq) PMID:41639367
- smad4a: (Adult, RT-PCR) PMID:27477184
- stc2a: (Adult, RT-PCR) PMID:41573204
- msmo1 (methylsterol monooxygenase 1): (Juvenile:Days 45-89, RNA in situ) PMID:32430393
- rca2.1: (Adult, RT-PCR) PMID:25452563
- slc2a9l1: (Adult, RT-PCR) PMID:19458281
- grk4: (Adult, RT-PCR) PMID:36810260
- kif3a: (Adult, RT-PCR) PMID:27470972
- cldn28: (Adult, RT-PCR) PMID:23726886
- foxl1: (Adult, RT-PCR) PMID:16980626
- tlr3: (Adult, RT-PCR) PMID:14687933
- suv39h1a: (Adult, RT-PCR) PMID:16980612
- lbh: (Adult, western) PMID:25999792
- slc2a15b: (Adult, RT-PCR) PMID:19458281
- pth1b: (Adult, RT-PCR) PMID:24169558
- rack1: (Adult, RT-PCR) PMID:34252160
- tlr21: (Adult, RT-PCR) PMID:22729906
- crabp1a: (Adult, RT-PCR) PMID:23458901
- rgra: (Adult, expression assay) PMID:26450929
